# myeloid cell development (GO:0061515)

Organism: Danio rerio
Source: FishEnrichr library GO Biological Process 2018
Set type: genes annotated to a Gene Ontology biological process

Genes (42):
- etv7 (ETS variant transcription factor 7)
- alas2 (5'-aminolevulinate synthase 2)
- csf3b (colony stimulating factor 3 (granulocyte) b)
- tp53 (tumor protein p53)
- sec23b (SEC23 homolog B, coat complex II component)
- csf3a (colony stimulating factor 3 (granulocyte) a)
- ptena (phosphatase and tensin homolog A)
- akap10 (A-kinase anchoring protein 10)
- melk (maternal embryonic leucine zipper kinase)
- smoc2 (SPARC related modular calcium binding 2)
- csf1ra (colony stimulating factor 1 receptor, a)
- ptenb (phosphatase and tensin homolog B)
- nfil3 (nuclear factor, interleukin 3 regulated)
- nlrc3l (NLR family, CARD domain containing 3-like)
- stat5a (signal transducer and activator of transcription 5a)
- smad1 (SMAD family member 1)
- ptpn9a (protein tyrosine phosphatase non-receptor type 9a)
- smad9 (SMAD family member 9)
- npc1 (Niemann-Pick disease, type C1)
- flt3 (fms related receptor tyrosine kinase 3)
- tpma (alpha-tropomyosin)
- src (SRC proto-oncogene, non-receptor tyrosine kinase)
- gata2a (GATA binding protein 2a)
- sptb (spectrin, beta, erythrocytic)
- ak3 (adenylate kinase 3)
- rps14 (ribosomal protein S14)
- rps19 (ribosomal protein S19)
- sf3b1 (splicing factor 3b, subunit 1)
- spi1b (Spi-1 proto-oncogene b)
- gata1a (GATA binding protein 1a)
- slc48a1b (solute carrier family 48 member 1b)
- jmjd1cb (jumonji domain containing 1Cb)
- rps29 (ribosomal protein S29)
- slc25a37 (solute carrier family 25 member 37)
- rnf145b (ring finger protein 145b)
- tbx16 (T-box transcription factor 16)
- irf8 (interferon regulatory factor 8)
- arhgef3 (Rho guanine nucleotide exchange factor 3)
- clpxa (caseinolytic mitochondrial matrix peptidase chaperone subunit Xa)
- slc7a7 (solute carrier family 7 member 7)
- lmo2 (LIM domain only 2 (rhombotin-like 1))
- rpl11 (ribosomal protein L11)
